Organism: Homo sapiens
Source: miEAA, miRPathDB GO Biological process mature

microRNAs (1):
- hsa-miR-206

microRNA set: response to inactivity
